CDK3 (cyclin dependent kinase 3)
Homo sapiens, KEA3, GTEx.coexp library

Content: genes co-expressed with the kinase across GTEx samples

Co-expressed genes (300):
GRTP1 RETREG3 LUC7L ELMO3 ACBD6 GUSB GSTK1 GPBP1L1 PRR14 RAB17 TSEN54 LRRC75B SEPSECS DDX39B ZNF44 SIGIRR OGFR SEMA3F-AS1 RBM6 SMCO4 RABEP2 PABPC1L SLC35H1 GAK PCNX3
TRMT2A LYPLA2 SELENOO RGL2 TAFAZZIN ZNF513 POLR2H NBR2 FAM174C PCBP1-AS1 FCHSD1 TYK2 PIDD1 PAN3 HSBP1L1 GPR108 ACAD10 FCSK SLC67A1 FAAH CSAD BRAT1 DUS1L XRCC3 MAP3K11
SAP25 ZBTB48 RBM23 MYO15B ZNF121 TOP1MT METTL3 NEK8 RFNG FAM111A ZNF837 TTC31 KATNIP PRPF3 MOGS SDHAP2 DDTL CSNK1D GALT LINC02615 CAPN15 SLC38A10 TMCO6 IKBKB MBD6
GALNS D2HGDH C1QTNF6 LMNTD2 ATF6B AHSA2P DPH7 LIMK2 ARSA RPL32P3 ZNF276 METTL17 TMUB2 UNK STX10 ZNF862 FAAP100 RSRP1 GGA3 RUSF1 U2AF1L4 IST1 PILRB MDM4 HNRNPH1
WASH2P TTLL3 APBB3 TOP3B IRF3 ZNF266 MSANTD2 EFNA1 MZF1 TRAPPC14 STARD3 VPS16 SRSF6 ZNF700 PHYKPL STX5 PAN2 WDR73 ACIN1 GSDMD NIT1 LPIN3 ANKZF1 PBX2 ACAA1
POLM CRTC2 RAD51-AS1 MAN2C1 ARRDC1 GLYCTK ATP13A1 DMAP1 PGLS PRR5 CLK3 NMRK1 SHFL SRSF5 RER1 LIG1 PGAP3 HEMK1 TRPC4AP VPS28 ALDH16A1 PSMA3-AS1 TAPT1-AS1 NADSYN1 TAPBP
SGSM3 RASSF7 XAB2 COASY ZSWIM8 AGAP6 DHX16 PHKA2 AFG3L1P NXF1 PGBD2 FHIP1B ERCC5 FURIN TNFRSF14 AP5Z1 COQ4 E4F1 EML4 WDR59 SKIC2 TRIM27 CPNE1 WDR33 TUBGCP2
POFUT2 HEXD NAPRT MOV10 ZGPAT MHENCR HDAC6 ZNF692 PHF12 RECQL5 LINC00174 ECHDC2 TRMT1 LRP5L DDX56 PPIL2 CCDC61 TRADD RBM10 PNKP IDUA RBCK1 NDOR1 SETD4 ABCD4
ANAPC2 YJU2B SZT2 RBM5 TMEM259 MAEA PRKD2 IL27 PCGF3 CCNL2 ADPGK PCED1A PTBP1 PARP12 IP6K2 TP53I13 NSUN6 STAT6 ATG16L2 TEPSIN RUSC1-AS1 GIGYF1 RAD9A PLA2G6 OGFOD2
METTL25B RNF44 SRSF2 LINC01089 GOLGA2P5 ABHD14B ATG4B TRABD OXER1 CCDC159 SYNE4 PSD4 TMEM198B ZNF335 MTG1 RHOT2 TTC38 ALG13 TAF1C CLK2 CLASRP CDK10 B4GALT3 ENOSF1 CDK5RAP3
PGAP2 ADCK5 RCE1 RNPEP FAM193B CLN3 TUBGCP6 PARP10 ARHGAP8 ZFAND2B NPIPB5 C1RL-AS1 APH1A GSDMB CCS RPL28 ENGASE OFD1 TSTD1 CXXC1 LEMD2 PRKCSH PTPN18 CCNL1 PNN
ZBTB17 WDR27 HOOK2 MEN1 ALOX12P2 ZNF789 NSUN5P1 AP1G2 CCDC57 ATAD3B TELO2 TMEM234 CPSF7 ZC3H11A RBM39 AKAP17A FCGRT LIME1 TUT1 AUP1 CCDC125 TEN1 LCAT CHKB CNOT3
